# N-ethyl-N-nitrosourea

Organism: Mus musculus
Source: miEAA, SM2miR mature

microRNAs (43):
mmu-miR-484, mmu-miR-875-3p, mmu-miR-871-5p, mmu-miR-677-5p, mmu-miR-700-3p, mmu-miR-681, mmu-miR-130a-3p, mmu-miR-590-3p, mmu-miR-883a-5p, mmu-miR-130b-3p, mmu-miR-135b-5p, mmu-miR-337-5p, mmu-miR-762, mmu-miR-451a, mmu-miR-877-5p, mmu-miR-150-5p, mmu-miR-302c-5p, mmu-miR-219a-5p, mmu-let-7b-5p, mmu-miR-142a-3p, mmu-miR-222-3p, mmu-miR-205-5p, mmu-miR-32-5p, mmu-miR-590-5p, mmu-miR-453,
mmu-miR-411-5p, mmu-miR-434-5p, mmu-miR-34a-5p, mmu-miR-93-5p, mmu-miR-466d-5p, mmu-miR-487b-3p, mmu-miR-144-3p, mmu-miR-339-5p, mmu-miR-34c-5p, mmu-miR-369-5p, mmu-miR-672-5p, mmu-miR-335-5p, mmu-miR-301a-3p, mmu-miR-707, mmu-miR-138-5p, mmu-miR-106b-5p, mmu-miR-423-5p, mmu-miR-34b-5p
